Disease: autosomal dominant thrombophilia due to protein C deficiency
Species: Homo sapiens
Database: Rat Genome Database disease ontology annotations
Description: A thrombophilia characterized by reduced serum levels or impaired activity of PROC and in some patients recurrent venous thrombosis that has material basis in heterozygous mutation in the PROC gene on chromosome 2q14.3.
Identifier: DOID:0111909
Synonyms: hereditary thrombophilia due to protein C deficiency, autosomal dominant; PROC Deficiency, Autosomal Dominant; protein C deficiency, autosomal dominant; THPH3
Parent terms: is a Congenital Thrombotic Disease, due to Protein C Deficiency
Evidence codes: IAGP association of genotype and phenotype

Genes annotated directly (2):
- PC (pyruvate carboxylase): IAGP from ClinVar PMID:12112657
- PROC (protein C, inactivator of coagulation factors Va and VIIIa): IAGP from ClinVar; IAGP from OMIM; IAGP from ClinVar PMID:10669160; 29 more
